GO term: fibroblast growth factor binding
Species: Gallus gallus
Database: Gene Ontology annotations
Description: Binding to a fibroblast growth factor.
Identifier: GO:0017134
Synonyms: FGF binding
Parent terms: is a growth factor binding
Aspect: molecular function
Evidence codes: IBA biological aspect of ancestor; IEA electronic annotation; ISS sequence or structural similarity

Genes annotated directly (5):
- API5 (apoptosis inhibitor 5): enables, IEA; ISS
- FGFR1 (fibroblast growth factor receptor 1): enables, IBA; IEA; ISS
- GPC1 (glypican 1): enables, IBA
- ITGAV (integrin subunit alpha V): contributes to, IEA
- ITGB3 (integrin subunit beta 3): contributes to, IEA

Genes annotated directly: enables, IBA; IEA (5):
FGFR2, FGFR3, FGFR4, FGFRL1, KL

Genes annotated directly: enables, IEA (5):
- CEP57 (centrosomal protein 57)
- FGFBP1 (fibroblast growth factor binding protein 1)
- KLB (klotho beta)
- RPS2 (ribosomal protein S2)
- THBS1 (thrombospondin 1)
